GO term: histone methyltransferase activity
Species: Sus scrofa
Database: Gene Ontology annotations
Description: Catalysis of the reaction: S-adenosyl-L-methionine + histone = S-adenosyl-L-homocysteine + methyl-histone. Histone methylation generally occurs on either an arginine or a lysine residue.
Identifier: GO:0042054
Synonyms: histone methylase activity; histone N-methyltransferase activity
Parent terms: is a protein methyltransferase activity; is a histone modifying activity
Child terms with annotated genes: histone H1 methyltransferase activity (1); histone H3 methyltransferase activity (40); histone H4 methyltransferase activity (13); histone H2A methyltransferase activity (3)
Aspect: molecular function
Evidence codes: IBA biological aspect of ancestor; IEA electronic annotation

Genes annotated directly (3):
- LOC100514009 (histone-lysine N-methyltransferase SETMAR): enables, IEA; IBA
- PRMT2 (protein arginine methyltransferase 2): enables, IBA; IEA
- PRMT6 (protein arginine methyltransferase 6): enables, IBA; IEA

Genes annotated directly: enables, IEA (25):
- ASH1L (ASH1 like histone lysine methyltransferase)
- DOT1L (DOT1 like histone lysine methyltransferase)
- EHMT1 (euchromatic histone lysine methyltransferase 1)
- EHMT2 (euchromatic histone lysine methyltransferase 2)
- EZH1 (enhancer of zeste 1 polycomb repressive complex 2 subunit)
- EZH2 (enhancer of zeste 2 polycomb repressive complex 2 subunit)
- KMT2C (lysine methyltransferase 2C)
- KMT5A (lysine methyltransferase 5A)
- NSD1 (nuclear receptor binding SET domain protein 1)
- NSD2 (nuclear receptor binding SET domain protein 2)
- NSD3 (nuclear receptor binding SET domain protein 3)
- NTMT1 (N-terminal Xaa-Pro-Lys N-methyltransferase 1)
- PRDM2 (PR/SET domain 2)
- PRDM6 (PR/SET domain 6)
- PRDM7 (PR/SET domain 7)
- PRDM8 (PR/SET domain 8)
- SETD2 (SET domain containing 2, histone lysine methyltransferase)
- SETD4 (SET domain containing 4)
- SETD7 (SET domain containing 7, histone lysine methyltransferase)
- SETDB1 (SET domain bifurcated histone lysine methyltransferase 1)
- SETDB2 (SET domain bifurcated histone lysine methyltransferase 2)
- SMYD2 (SET and MYND domain containing 2)
- SMYD3 (SET and MYND domain containing 3)
- SUV39H1 (SUV39H1 histone lysine methyltransferase)
- SUV39H2 (SUV39H2 histone lysine methyltransferase)

Genes annotated directly: enables, IBA (4):
PRMT3, PRMT8, PRMT7, PRMT1

Further genes annotated to more specific terms (23):
- CARM1 (coactivator associated arginine methyltransferase 1)
- FBL (fibrillarin)
- FBLL1 (fibrillarin like rRNA 2'-O-methyltransferase 1)
- HEMK2 (HemK methyltransferase 2, ETF1 glutamine and histone H4 lysine)
- JARID2 (jumonji and AT-rich interaction domain containing 2)
- KDM6B (lysine demethylase 6B)
- KMT2A (lysine methyltransferase 2A)
- KMT2B (lysine methyltransferase 2B)
- KMT5B (lysine methyltransferase 5B)
- KMT5C (lysine methyltransferase 5C)
- LOC106509183 (histone-arginine methyltransferase CARM1-like)
- METTL23 (methyltransferase like 23)
- PRDM16 (PR/SET domain 16)
- PRMT5 (protein arginine methyltransferase 5)
- SETBP1 (SET binding protein 1)
- SETD1A (SET domain containing 1A, histone lysine methyltransferase)
- SETD1B (SET domain containing 1B, histone lysine methyltransferase)
- SETD3 (SET domain containing 3, actin N3(tau)-histidine methyltransferase)
- SETD5 (SET domain containing 5)
- SMYD1 (SET and MYND domain containing 1)
- SMYD5 (SMYD family member 5)
- TP53BP1 (tumor protein p53 binding protein 1)
- ZNF605 (zinc finger protein 605)
